GNPAT (Homo sapiens): relations recorded in curated interaction databases

GNPAT interacts with AGPS (BioGRID/HPRD) [PMID 10215861, 34079125]; APOA2 (BioGRID) [PMID 33961781]; ARL2BP (BioGRID) [PMID 33961781]; ATXN3 (BioGRID) [PMID 29111377]; ATXN7L1 (BioGRID) [PMID 33961781]; BARD1 (BioGRID) [PMID 22990118]; BNIP5 (BioGRID) [PMID 33961781]; BSG (IntAct/BioGRID) [PMID 26186194, 28514442, 33961781, 34709727]; C1QTNF2 (IntAct/BioGRID) [PMID 26186194, 28514442]; C3AR1 (IntAct/BioGRID) [PMID 28514442]; C9orf78 (BioGRID) [PMID 35241646]; CALML3 (BioGRID) [PMID 33961781]; CAT (IntAct/BioGRID) [PMID 29568061]; CCNF (BioGRID) [PMID 36114006]; CLPP (BioGRID) [PMID 32628020]; COIL (BioGRID) [PMID 34079125]; CYB5B (BioGRID) [PMID 33961781]; DCAF11 (IntAct/BioGRID) [PMID 28514442, 33961781]; DLL1 (BioGRID) [PMID 33961781]; DNAAF8 (IntAct/BioGRID) [PMID 28514442, 33961781]; E2F1 (BIND) [PMID 12808131]; ENPP6 (IntAct/BioGRID) [PMID 26186194, 28514442, 33961781]; FAM131B (IntAct/BioGRID) [PMID 28514442, 33961781]; FANCE (IntAct/BioGRID) [PMID 28514442]; FFAR1 (BioGRID) [PMID 33961781].
GNPAT interacts with FHIP2B (IntAct) [PMID 34882091]; GAL (BioGRID) [PMID 33961781]; GHRL (BioGRID) [PMID 33961781]; GIP (BioGRID) [PMID 33961781]; GPC3 (BioGRID) [PMID 33961781]; GPR182 (BioGRID) [PMID 33961781]; GPR3 (IntAct/BioGRID) [PMID 21988832]; GRPR (IntAct/BioGRID) [PMID 28514442]; H2AP (BioGRID) [PMID 33961781]; HCST (BioGRID) [PMID 33961781]; HDAC10 (IntAct/BioGRID) [PMID 28514442]; HEBP1 (BioGRID) [PMID 31536960]; HSCB (IntAct/BioGRID) [PMID 28380382]; HSPB1 (IntAct/BioGRID) [PMID 25277244]; IFT20 (BioGRID) [PMID 33961781]; IFTAP (IntAct) [PMID 35016035]; IL1R2 (IntAct/BioGRID) [PMID 28514442]; LYPD3 (IntAct/BioGRID) [PMID 26186194, 28514442, 33961781]; LYPD4 (IntAct/BioGRID) [PMID 28514442]; MAX (BIND) [PMID 12808131]; MINDY2 (IntAct/BioGRID) [PMID 26186194, 28514442, 33961781]; MYC (BIND) [PMID 12808131]; NINL (BioGRID) [PMID 26485645]; NPTN (BioGRID) [PMID 33961781]; NRP1 (BioGRID) [PMID 34709727].
GNPAT interacts with NTRK1 (BioGRID) [PMID 25921289]; ODAD4 (IntAct/BioGRID) [PMID 28514442, 33961781]; PACC1 (IntAct/BioGRID) [PMID 28514442, 33961781]; PEX14 (IntAct/BioGRID) [PMID 21525035]; PEX5 (BioGRID) [PMID 20178365, 22002062, 30378028]; PHYH (BioGRID) [PMID 33961781]; PLD6 (BioGRID) [PMID 35007762]; PMF1 (BioGRID) [PMID 26186194, 33961781]; PROSER2 (IntAct/BioGRID) [PMID 28514442]; PVR (IntAct/BioGRID) [PMID 28514442, 33961781]; RAB35 (IntAct/HPRD) [PMID 16169070]; RB1CC1 (BioGRID) [PMID 34226595]; RNF4 (BioGRID) [PMID 29180619]; S100A7L2 (BioGRID) [PMID 33961781]; S100A9 (BioGRID) [PMID 33961781]; SAAL1 (BioGRID) [PMID 33961781]; SCGB2A2 (IntAct/BioGRID) [PMID 28514442]; SLC39A4 (IntAct/BioGRID) [PMID 26186194, 28514442, 33961781]; SLC7A1 (IntAct/BioGRID) [PMID 28514442]; SLX4 (IntAct) [PMID 19596235]; SNRPC (BioGRID) [PMID 33961781]; TAF1 (BIND) [PMID 12808131]; TGFA (BioGRID) [PMID 33961781]; TRIM67 (BioGRID) [PMID 36215168]; TSPAN10 (BioGRID) [PMID 33961781].
GNPAT interacts with VDR (BIND/BioGRID) [PMID 15604093]; WWOX (BioGRID) [PMID 30619736]; XPO1 (BioGRID) [PMID 26673895]; ZNF544 (IntAct/BioGRID) [PMID 28514442, 33961781].
GNPAT is in a complex with AGPS (CORUM) [PMID 10215861].